Organism: Mus musculus
Source: Enrichr library Azimuth 2023
Set type: marker genes of a cell type
Resource: https://azimuth.hubmapconsortium.org/

Genes (9):
- Cdh8 (cadherin 8)
- Ncam2 (neural cell adhesion molecule 2)
- Galntl6 (UDP-N-acetyl-alpha-D-galactosamine:polypeptide N-acetylgalactosaminyltransferase-like 6)
- Tnnc1 (troponin C, cardiac/slow skeletal)
- Cpne4 (copine IV)
- Cdh12 (cadherin 12)
- Rspo1 (R-spondin 1)
- Cntn5 (contactin 5)
- Zfp804b (zinc finger protein 804B)

Gene set: Mouse Motor Cortex-cluster-Rspo1+ Layer 5 Glutamatergic Neuron, Intratelencephalon-Projecting 2
